Organism: Homo sapiens
Source: miEAA, NPInter mature

microRNAs (2):
- hsa-miR-326
- hsa-miR-106b-3p

microRNA set: ZNF689
